Set: brain ventricle
Species: Homo sapiens
Database: Harmonizome dataset TISSUES Curated Tissue Protein Expression Evidence Scores
Description: Any of the system of communicating cavities in the brain that are continuous with the central canal of the spinal cord. (BRENDA Tissue and Enzyme Source Ontology, BTO_0001442)
Set type: tissue
Association: protein-tissue associations by integrating evidence from manual literature curation
Measurement: association by literature curation

Genes (47):
PTGDS, DKK3, OGN, CD14, IGFBP2, TF, TNR, CHGA, SERPINF1, F2, DAG1, IGFBP3, TTR, HPX, HP, CST3, PCSK1N, IGF2, AFM, APOC3, SEZ6L2, ORM1, IGFBP6, SERPING1, SERPINC1,
CLU, SPARCL1, IGHA1, SERPINA7, APOD, C4B, APP, A1BG, APOE, CX3CL1, AHSG, CFH, APOH, KNG1, LRG1, APLP1, CP, SERPINA1, C4A, ORM2, BCAN, CFI
